Set: TRIM28
Species: Homo sapiens
Database: Harmonizome dataset KEA Substrates of Kinases
Description: tripartite motif containing 28. The protein encoded by this gene mediates transcriptional control by interaction with the Kruppel-associated box repression domain found in many transcription factors. The protein localizes to the nucleus and is thought to associate with specific chromatin regions. The protein is a member of the tripartite motif family. This tripartite motif includes three zinc-binding domains, a RING, a B-box type 1 and a B-box type 2, and a coiled-coil region. [provided by RefSeq, Jul 2008] (NCBI Entrez Gene Database, 10155)
Link: http://www.ncbi.nlm.nih.gov/gene/10155
Set type: kinase
Association: substrate-kinase associations from low-throughput or high-throughput phosphoproteomics data
Measurement: association by data aggregation

Genes (2):
- YWHAZ (tyrosine 3-monooxygenase/tryptophan 5-monooxygenase activation protein zeta)
- ZNF689 (zinc finger protein 689)
